Organism: Homo sapiens
Source: MSigDB 2026.2.Hs, GO molecular function

Members (9):
- DNASE2 (deoxyribonuclease 2, lysosomal)
- DNASE2B (deoxyribonuclease 2 beta)
- EME1 (essential meiotic structure-specific endonuclease 1)
- GEN1 (GEN1 structure-specific endonuclease)
- MUS81 (MUS81 structure-specific endonuclease subunit)
- RAD51C (RAD51 paralog C)
- SLX1A (structure-specific endonuclease subunit SLX1A)
- SLX1B (structure-specific endonuclease subunit SLX1B)
- XRCC3 (X-ray repair cross complementing 3)

Gene list: GOMF_DNA_ENDONUCLEASE_ACTIVITY_PRODUCING_3_PHOSPHOMONOESTERS
DNA endonuclease activity, producing 3'-phosphomonoesters
Exact source: GO:0016889
